GO term: positive regulation of cellular response to macrophage colony-stimulating factor stimulus
Species: Rattus norvegicus
Database: Gene Ontology annotations
Description: Any process that activates or increases the frequency, rate or extent of cellular response to macrophage colony-stimulating factor stimulus.
Identifier: GO:1903974
Synonyms: positive regulation of cellular response to M-CSF stimulus; positive regulation of cellular response to macrophage colony-stimulating factor; up regulation of cellular response to M-CSF stimulus; up regulation of cellular response to macrophage colony-stimulating factor; up regulation of cellular response to macrophage colony-stimulating factor stimulus; up-regulation of cellular response to M-CSF stimulus
Parent terms: is a positive regulation of response to macrophage colony-stimulating factor; is a regulation of cellular response to macrophage colony-stimulating factor stimulus
Regulates: positively regulates cellular response to macrophage colony-stimulating factor stimulus
Aspect: biological process
Evidence codes: ISO sequence orthology

Genes annotated directly (2):
- Tlr2 (toll-like receptor 2): involved in, ISO
- Tlr4 (toll-like receptor 4): involved in, ISO
